Organism: Homo sapiens
Source: DSigDB
Evidence: PubChem bioassay activity

Targets (1):
- NSD2 (nuclear receptor binding SET domain protein 2)

Compound: PHA-665752
